R-SMAD binding
Macaca mulatta, Gene Ontology annotations

Binding to a receptor-regulated SMAD signaling protein.

Identifier: GO:0070412
Synonyms: pathway restricted SMAD binding; pathway-restricted SMAD binding; receptor regulated SMAD binding; receptor-regulated SMAD binding
Parent terms: is a SMAD binding
Aspect: molecular function
Evidence codes: IBA biological aspect of ancestor; IEA electronic annotation

Genes annotated directly (2):
- LDLRAD4 (low density lipoprotein receptor class A domain containing 4): enables, IEA; IBA
- PMEPA1 (prostate transmembrane protein, androgen induced 1): enables, IBA; IEA

Genes annotated directly: enables, IEA (20):
ANKRD1, SMURF1, SMAD6, SMAD2, DROSHA, FOS, JUN, TRIM33, MEN1, RANBP3, ZC3H3, PAX6, PPM1A, RGCC, MYOCD, AXIN1, DDX5, SMAD4, FOXH1, SMAD3
